Relations of Homo sapiens MLLT11 in curated interaction databases, through Pathway Commons

MLLT11 interacts with AGO2 (BioGRID) [PMID 24778252]; AMBRA1 (BioGRID) [PMID 30166453]; BAP1 (BioGRID) [PMID 35446349]; BCL2L14 (IntAct/BioGRID) [PMID 30833792]; CCNF (BioGRID) [PMID 36114006]; CDY2A (IntAct/BioGRID) [PMID 24981860]; CDY2B (IntAct/BioGRID) [PMID 24981860]; COP1 (BioGRID) [PMID 37689310]; CUL3 (IntAct/BioGRID) [PMID 21145461, 35563538]; CYLD (BioGRID) [PMID 27591049]; DCAF11 (BioGRID) [PMID 37689310]; DIABLO (BioGRID) [PMID 35941108]; DNAJA2 (BioGRID) [PMID 33957083]; DNAJA4 (IntAct/BioGRID) [PMID 25036637]; DNAJB8 (BioGRID) [PMID 33957083]; DNAJC12 (BioGRID) [PMID 33957083]; DYNC1I2 (BioGRID) [PMID 28718761]; ECH1 (IntAct) [PMID 29426014]; ECT2L (IntAct/BioGRID) [PMID 32203420]; EGLN3 (BioGRID) [PMID 26972000]; FXR1 (IntAct) [PMID 21653829]; GNB2 (BioGRID) [PMID 37689310]; GRWD1 (BioGRID) [PMID 37689310]; HOXA1 (IntAct/BioGRID) [PMID 21653829]; HSPA8 (IntAct/BioGRID) [PMID 29568061].
MLLT11 interacts with IRAK1 (IntAct/BioGRID) [PMID 32707033]; LEF1 (IntAct) [PMID 26079538]; MAD2L2 (IntAct/BioGRID) [PMID 29656893, 30022168]; MAP4K1 (BioGRID) [PMID 32640226]; MAPT (IntAct) [PMID 35063084]; MCL1 (BioGRID) [PMID 31536960]; OASL (IntAct/BioGRID) [PMID 30833792]; P2RY6 (IntAct/BioGRID) [PMID 30833792]; PEBP1 (BioGRID) [PMID 31536960]; PTPN18 (IntAct/BioGRID) [PMID 27880917]; RIOX1 (IntAct/BioGRID) [PMID 24981860]; S100B (IntAct/BioGRID) [PMID 28514442, 33961781]; SLC15A3 (IntAct/BioGRID) [PMID 30833792]; SMAD4 (BioGRID) [PMID 31932471]; TCF7 (IntAct) [PMID 26079538]; TRIL (IntAct) [PMID 35253622]; TRIM55 (BioGRID) [PMID 31391242]; TUBA1A (BioGRID) [PMID 34079125]; TUBA4A (BioGRID) [PMID 34079125]; XRN1 (HPRD) [PMID 15231747].